# Pituitary Hormone Deficiency, Combined, 1

Organism: Homo sapiens
Source: DisGeNET, all sources
Class: Disease or Syndrome

Score 0.3 or more (6):
POU1F1, HESX1, GLI2, OTX2, PROP1, LHX4

UMLS: C2751608
